# ZNF510 (zinc finger protein 510)

Organism: Homo sapiens
Source: ChEA3 tissue library, circulatory
Content: genes co-expressed with the factor in samples of this tissue

Co-expressed genes (300):
CPLANE1, TASOR, ERCC6L2, VPS54, PCM1, BLTP1, SBF2, DENND4C, ZMYM2, MLH3, DMXL1, ZNF678, WDR89, ZNF160, RHOT1, TAF1, SETX, RNF169, ZNF782, ZNF75D, ZNF638, DOP1A, PHF3, USP34, KDM5A,
MIB1, UBR2, APPL1, CHD9, ANKRD26, PPP4R3B, USP33, ZNF189, ZNF776, BAZ2B, ARFGEF1, ZNF619, ZC3H11A, FNTA, SHPRH, LRIG2, SPG11, ARHGEF12, ZNF148, RUFY3, TOGARAM1, SLF2, CTD-2245F17.3, ZNF140, SP3,
SNX13, ZNF84, ZBED6, ALMS1, FAM135A, PIKFYVE, CRYBG3, POFUT3, DST, PTPN4, SMAD4, UBR5, CREB1, TTC21B, TAOK1, ZZZ3, TRAPPC8, DYRK1A, INVS, RIF1, MYO9A, PCCA, TBCK, ZFP14, ARID2,
VPS13C, ICE2, ZNF417, CEP350, ATAD2B, SMAD2, DDX17, HMBOX1, SP1, CEP192, ZNF615, STAG1, EFCAB13, ZNF808, ZNF280D, TRAPPC11, PRKD3, CACUL1, PIK3CA, PEX1, PANK3, FER, ZBTB44, CLASP2, FBXL3,
ZNF445, PTAR1, MED13, BIRC6, WDR7, ARL5A, CC2D2A, CLOCK, FBXL4, WDR19, MLLT10, MON2, VPS13B, ELF2, RABGAP1, LRP6, RP11-274B21.1, HECTD1, NCOR1, APPBP2, B3GALNT2, PRR14L, NBEAL1, USP9X, PHIP,
ZFP30, NUFIP2, SEPSECS, DICER1, MPDZ, USP37, LTN1, TRIM33, ERVW-1, MED13L, UBR3, HMGB3P9, PCNX1, ZC3H14, BRWD1, SLC6A20, KMT2C, ZNF37A, BTAF1, OXR1, RBL2, PPIP5K2, AC008072.1, NR2C2, FAM181B,
HAPSTR1, RP11-9J18.1, ZYG11B, CHD6, TBL1XR1, AGTPBP1, CEP70, MKLN1, TRIP11, CEP57, KANSL1L, ZNF322, RANBP17, TIGD1, ZBTB37, ATE1, AGO3, CAPS2, ZNF292, NBEA, ZNF233, UBE3A, ZNF586, BPTF, ZDBF2,
VPS13A, KIDINS220, MBD5, PTEN, PHF20L1, ANGEL2, SOS2, CNTLN, VPS13D, RABEP1, ZNF283, THADA, PPP6R3, REV1, WASH5P, NCKAP1, REV3L, ARHGEF6, USF3, DMTF1, PJA2, UTS2B, KLF12, ZNF441, SPEF2,
HELZ, IGFL4, TTBK2, XRN1, ERBIN, MFN1, USP24, ZNF460, UBN2, ZDHHC17, RP11-203I2.2, RP11-124L9.2, KIAA0825, JAK2, CCDC148, ZKSCAN8, NPHP3, PDS5B, RBAK, ZNF347, PPP1R12A, RC3H2, AKT3, ZNF252P, FRYL,
TTC3, LCORL, ZNF248, UNC80, PDZD9, SLC60A2, ZNF235, SMAD5, WDR5B, CCDC125, MYCBP2, ROCK2, ZNF470, ZNF562, ZNF780A, RLIM, VNN3P, MBTD1, OTULIN, AGO4, AKAP11, VPS8, CCDC144BP, TCP11L2, ZNF587B,
MAN1A2, ZNF780B, UEVLD, PRDM5, ZNF670-ZNF695, TAS2R13, AC024560.3, MYORG, PRKAR1A, ZFYVE16, ZBTB41, KIF27, SENP6, CBR4, UBR1, NIP7P3, DCP2, KTN1, UBXN7, IRAK1BP1, HSPA8P19, ANKRD17, GPATCH2L, NSD3, AKR1B15,
STK33, RP11-311B14.1, ZNF426, ZNF555, TAS2R19, RASA1, TAS2R18P, TAS2R31, BCAS3, TRIP12, LNPEP, MAGI3, PHKB, TRPM7, CLASP1, RP11-214J9.1, SF3B1, CLK4, B4GALNT2, DNAJB14, ANKRD36C, SMG1P3, RP11-124L9.1, WHAMMP2, FEM1B
